microRNA set: connexin complex (GO:0005922)
Species: Gallus gallus
Database: miEAA, GO Annotations indirect mature

microRNAs (2):
gga-miR-23b-5p, gga-miR-199-5p
